# peptide hormone processing

Organism: Canis lupus familiaris
Source: Gene Ontology annotations
Aspect: biological process
Evidence codes: IBA biological aspect of ancestor; IEA electronic annotation

The generation of a mature peptide hormone by posttranslational processing of a prohormone.

Genes annotated directly (1):
- PCSK1N (proprotein convertase subtilisin/kexin type 1 inhibitor): involved in, IEA; IBA

Genes annotated directly: involved in, IBA; IEA (5):
PCSK6, FURIN, PCSK5, PCSK4, PCSK1

Genes annotated directly: involved in, IEA (5):
CORIN ECE2 ECE1 SCG5 PCSK2

Further genes annotated to more specific terms (13):
ACE ACE2 ADAM10 ANPEP ATP6AP2 CPA3 CTSV ENPEP P4HB PRCP REN SLC30A8 YIPF5

Identifier: GO:0016486
Parent terms: is a hormone metabolic process; is a signaling receptor ligand precursor processing
Child terms with annotated genes: angiotensin maturation (8); insulin processing (4); enkephalin processing (1); epidermal growth factor receptor ligand maturation (1)
